Cushing syndrome
Rattus norvegicus, miEAA, KEGG mature

microRNAs (27):
rno-miR-106b-5p, rno-miR-107-3p, rno-miR-125a-3p, rno-miR-125a-5p, rno-miR-129-5p, rno-miR-133a-3p, rno-miR-145-5p, rno-miR-155-5p, rno-miR-16-5p, rno-miR-181a-5p, rno-miR-200a-3p, rno-miR-221-3p, rno-miR-222-3p, rno-miR-26b-5p, rno-miR-290, rno-miR-30c-5p, rno-miR-30e-5p, rno-miR-322-5p, rno-miR-338-3p, rno-miR-34a-5p, rno-miR-363-3p, rno-miR-375-3p, rno-miR-378a-3p, rno-miR-455-5p, rno-miR-7a-5p,
rno-miR-7b, rno-miR-93-5p
